# tRNA (guanine(6)-N2)-methyltransferase activity

Organism: Gallus gallus
Source: Gene Ontology annotations
Aspect: molecular function
Evidence codes: IEA electronic annotation

Catalysis of the reaction: guanosine(6) in tRNA + S-adenosyl-L-methionine = H+ + N(2)-methylguanosine(6) in tRNA + S-adenosyl-L-homocysteine.

Genes annotated directly (1):
- THUMPD3 (THUMP domain containing 3): enables, IEA

Identifier: GO:0160117
Synonyms: m(2)G6 methyltransferase; methyltransferase Trm14
Parent terms: is a N-methyltransferase activity; is a tRNA (guanine) methyltransferase activity
